Structure: larval abdominal ventral cluster group multidendritic neuron
Species: Drosophila melanogaster
Database: Alliance of Genome Resources curated wild-type expression
Description: Any larval ventral cluster group multidendritic neuron (FBbt:00002054) that has its soma located in some larval abdominal segment (FBbt:00001747).
Identifier: FBbt:00002516
Parent terms: is a larval segmental nerve sensory neuron; is a larval ventral cluster group multidendritic neuron; is a larval abdominal multidendritic neuron; is a larval abdominal segmental nerve neuron; is a larval abdominal nerve sensory neuron
Child terms with annotated genes: abdominal anterior ventral multidendritic neuron vdaa (10); abdominal posterior ventral multidendritic neuron vdap (1); abdominal ventral multidendritic neuron v'dap (3); abdominal ventral multidendritic neuron vdaB (2); abdominal ventral multidendritic neuron vdaD (1); larval abdominal ventral multidendritic neuron v'td1 (4); larval abdominal ventral multidendritic neuron v'td2 (6); abdominal ventral bipolar dendrite neuron vbd (3)

Genes expressed here (2):
- smid (smallminded): (adult stage, in situ reporter) PMID:8788252
- ChAT (Choline acetyltransferase): (larval stage, in situ reporter) PMID:18776741

Further genes annotated to more specific terms (19):
- bun (bunched)
- ct (cut)
- elav (embryonic lethal abnormal vision)
- Gr28a (Gustatory receptor 28a)
- Gr28b (Gustatory receptor 28b)
- Gr33a (Gustatory receptor 33a)
- Gr89a (Gustatory receptor 89a)
- Ir56a (Ionotropic receptor 56a)
- Ir76b (Ionotropic receptor 76b)
- kn (knot)
- nompC (no mechanoreceptor potential C)
- pdm3 (pou domain motif 3)
- ppk (pickpocket)
- Rh6 (Rhodopsin 6)
- RluA-1 (RluA pseudouridine synthase 1)
- SK (small conductance calcium-activated potassium channel)
- Ten-m (Tenascin major)
- Trim9 (Tripartite motif containing 9)
- TrpA1 (Transient receptor potential cation channel A1)
